melatonin metabolic process
Danio rerio, FishEnrichr library Phenotype GeneRIF Predicted zscore

Set type: genes predicted for the term from their co-expression with genes already linked to it

Genes (50):
opn4xb, tll1, tnni1a, adora2aa, mef2cb, nphs1, mtf1, rxfp1, zdhhc16a, cnr1, chrna6, egfra, avpr1ab, pcdh15a, cyp19a1a, clcn2b, ldb2a, cdx1b, rab6a, fgf1a, cc2d2a, lurap1, ndr2, tgfb1a, lmx1bb,
fgf5, adarb1a, zbtb33, myog, csrp1a, hsp90aa1.2, gcgrb, kcnip3b, galr2b, spred2b, smad7, pth4, abrab, lef1, aicda, scube1, cyp21a2, gdnfa, draxina, sim1a, tbx15, tafazzin, hsp70.3, nr5a1a, ifng1r
